Phenotype: decreased brain plasmalogen level
Species: Mus musculus
Database: Mouse Genome Informatics, Mammalian Phenotype annotations of single-gene genotypes
Description: reduction in the amount in the brain of the glycerophospholipid class of lipids that contain a vinyl ether moiety at the sn-1-position of the glycerol backbone and are and enriched in polyunsaturated fatty acids at the sn-2 position of the glycerol backbone
Identifier: MP:0012218
Synonyms: reduced brain plasmalogen level
Parent terms: is a abnormal brain morphology; is a decreased plasmalogen level

Genes whose perturbation gives this phenotype (1):
- Peds1 (plasmanylethanolamine desaturase 1): Peds1<tm1a(KOMP)Wtsi>/Peds1<tm1a(KOMP)Wtsi> PMID:32209662; Peds1<tm1a(KOMP)Wtsi>/Peds1<tm1a(KOMP)Wtsi> PMID:36690320
